TG(22:1(13Z)/18:3(6Z,9Z,12Z)/22:5(4Z,7Z,10Z,13Z,16Z))
Homo sapiens, Harmonizome dataset HMDB Metabolites of Enzymes

Link: http://www.hmdb.ca/metabolites/HMDB51689
Set type: metabolite
Association: protein-metabolite associations by manual literature curation
Measurement: association by literature curation

Genes (34):
- APOA1 (apolipoprotein A1)
- APOA4 (apolipoprotein A4)
- APOA5 (apolipoprotein A5)
- APOB (apolipoprotein B)
- APOC3 (apolipoprotein C3)
- APOE (apolipoprotein E)
- CD36 (CD36 molecule (CD36 blood group))
- CEL (carboxyl ester lipase)
- CES1 (carboxylesterase 1)
- CETP (cholesteryl ester transfer protein)
- CPT1A (carnitine palmitoyltransferase 1A)
- CPT1B (carnitine palmitoyltransferase 1B)
- CPT2 (carnitine palmitoyltransferase 2)
- DGAT1 (diacylglycerol O-acyltransferase 1)
- DGAT2 (diacylglycerol O-acyltransferase 2)
- LIPA (lipase A, lysosomal acid type)
- LIPC (lipase C, hepatic type)
- LIPE (lipase E, hormone sensitive type)
- LIPF (lipase F, gastric type)
- LIPG (lipase G, endothelial type)
- LPL (lipoprotein lipase)
- MGLL (monoglyceride lipase)
- MOGAT1 (monoacylglycerol O-acyltransferase 1)
- MOGAT2 (monoacylglycerol O-acyltransferase 2)
- MOGAT3 (monoacylglycerol O-acyltransferase 3)
- MTTP (microsomal triglyceride transfer protein)
- P4HB (prolyl 4-hydroxylase subunit beta)
- PLB1 (phospholipase B1)
- PNLIP (pancreatic lipase)
- PNLIPRP1 (pancreatic lipase related protein 1)
- PNLIPRP2 (pancreatic lipase related protein 2 (gene/pseudogene))
- PNPLA3 (patatin like domain 3, 1-acylglycerol-3-phosphate O-acyltransferase)
- PNPLA4 (patatin like domain 4, phospholipase and triacylglycerol lipase)
- SLC27A1 (solute carrier family 27 member 1)
